Relations of Homo sapiens RNF115 in MSigDB transcription factor motif sets, through Pathway Commons

RNF115 has its expression controlled by ARNT; MYC; POU6F1; SREBF1; STAT5A.